# contractile

Organism: Homo sapiens
Source: Harmonizome dataset GeneRIF Biological Term Annotations
Set type: biological term
Association: gene-biological term associations from literature-supported statements describing functions of genes
Measurement: association by literature curation

Genes (119):
RACGAP1 PURB ECT2 EDNRA HDAC8 MYOCD ESR2 AKT1 SF1 EDN1 ADRB2 TPM2 FBXL22 MYH3 COX7A1 TBXA2R CXCL8 MYL2 SCN5A BRAF RHOA ROCK1 MSN IGF2R FGF2
GP1BA SRF ADRA1D CX3CL1 CRHR1 CAV1 PROK2 TPM1 MAPK8 ACTG2 PLK1 WASF2 PDGFB ROCK2 YBX1 TNNC1 PPP1R12A IK ANPEP PPARGC1A TNNI3 STIM1 PROK1 TBL1X PIK3CD
AGTR1 ADIPOQ NPY PPP1R14A MLC1 GNAQ TNNI1 HRC ADRB1 IL6 ITGA7 MYH10 ITGB1 PRG4 ANLN ADRA1A ILK ICAM1 AKT2 ESR1 F2 UCP2 CFTR TNNT3 ATP2A2
SHROOM2 HBEGF BMP4 TRPM3 USH1C PPP1R1A HDAC4 ANO1 MAPK14 MIR96 PRKG1 IL13 HDAC6 CFL1 MYH11 ACE TNNT2 ACTA1 ITGA5 MYOT AGT MYBPC3 TGFB1I1 CTTN CD24
LRP1 GDF15 NOTCH1 ACTN3 ADM LMOD1 EDNRB MYH9 CHRM2 P2RX1 SRA1 TGFB1 NMS NOS3 THY1 KCNMB1 POMT1 CREG1 FABP4
